Organism: Homo sapiens
Source: Gene Ontology annotations
Aspect: biological process
Evidence codes: IBA biological aspect of ancestor; IDA direct assay; IEA electronic annotation; IMP mutant phenotype; ISS sequence or structural similarity

Genes annotated directly (30):
- ARAP1 (ArfGAP with RhoGAP domain, ankyrin repeat and PH domain 1): involved in, IMP PMID:11804590
- ARHGAP28 (Rho GTPase activating protein 28): involved in, IBA
- ARHGAP6 (Rho GTPase activating protein 6): involved in, IMP PMID:10699171
- ARHGEF18 (Rho/Rac guanine nucleotide exchange factor 18): involved in, IMP (occurs in microvascular endothelial cell) PMID:25753039
- CGNL1 (cingulin like 1): involved in, IMP (occurs in microvascular endothelial cell) PMID:25753039
- CLASP1 (cytoplasmic linker associated protein 1): involved in, IMP (occurs in epithelial cell) PMID:24859005; IEA
- CLASP2 (cytoplasmic linker associated protein 2): involved in, IMP (occurs in epithelial cell) PMID:24859005; IEA
- DLC1 (DLC1 Rho GTPase activating protein): involved in, IDA PMID:17932950
- F11R (F11 receptor): involved in, IMP (occurs in microvascular endothelial cell) PMID:25753039
- INPP5K (inositol polyphosphate-5-phosphatase K): involved in, IDA PMID:12556481
- MIR138-1 (microRNA 138-1): involved in, IDA PMID:20232393
- MIR149 (microRNA 149): involved in, IDA (part of negative regulation of cell migration) PMID:26498692
- MIR20A (microRNA 20a): involved in, IDA (part of cellular response to vascular endothelial growth factor stimulus) PMID:22696064
- MIR21 (microRNA 21): involved in, IDA PMID:21347332
- MYOC (myocilin): involved in, IDA PMID:17984096
- OAZ3 (ornithine decarboxylase antizyme 3): involved in, IEA
- PAK2 (p21 (RAC1) activated kinase 2): involved in, IMP (occurs in microvascular endothelial cell) PMID:25753039
- PFN1 (profilin 1): involved in, IMP PMID:23153535
- PHLDB2 (pleckstrin homology like domain family B member 2): involved in, IMP (occurs in epithelial cell) PMID:24859005
- PIK3R1 (phosphoinositide-3-kinase regulatory subunit 1): involved in, ISS; IEA
- PPFIA1 (PPFI scaffold protein A1): acts upstream of or within, IMP PMID:22266902
- RHPN1 (rhophilin Rho GTPase binding protein 1): involved in, IBA
- RHPN2 (rhophilin Rho GTPase binding protein 2): acts upstream of or within, IDA PMID:25071083 | involved in, IBA
- RHPN2P1 (rhophilin Rho GTPase binding protein 2 pseudogene 1): involved in, IBA
- S1PR1 (sphingosine-1-phosphate receptor 1): involved in, IEA
- TACSTD2 (tumor associated calcium signal transducer 2): involved in, ISS; IEA
- TJP1 (tight junction protein 1): involved in, ISS
- TMEFF2 (transmembrane protein with EGF like and two follistatin like domains 2): acts upstream of or within, IDA PMID:24632071
- WAS (WASP actin nucleation promoting factor): involved in, IMP PMID:8625410
- WASF2 (WASP family member 2): involved in, IMP PMID:21107423

GO term: negative regulation of stress fiber assembly
Any process that stops, prevents, or reduces the frequency, rate or extent of the assembly a stress fiber, a bundle of microfilaments and other proteins found in fibroblasts.
Identifier: GO:0051497
Synonyms: down-regulation of stress fiber formation
Parent terms: is a negative regulation of actin filament bundle assembly; is a regulation of stress fiber assembly
Regulates: negatively regulates stress fiber assembly
